Transcription factor: GATA6 (GATA binding protein 6)
Species: Homo sapiens
Database: ChEA3, Enrichr query co-occurrence library
Content: the 300 genes that most often appear with the factor in gene lists submitted for enrichment analysis

Co-occurring genes (299):
EGR1, FOS, KLF4, BHLHE40, SOX9, CCN2, DLEC1, CCN1, TINAGL1, CYP1B1, ATF3, THBS1, JUN, PDGFRA, BMP2, AURKB, NCOA3, GATA4, IGFBP3, PXDN, MYC, EPAS1, EFNB2, DUSP6, HOOK2,
COL4A1, TIMP3, TGM2, TBX3, GATA3, CCND1, SERPINE1, FN1, NR2F2, COL4A2, TGFB2, ADAMTS1, BTG2, PPARG, DUSP12, EGR2, EDN1, NFIB, FHL2, EFEMP1, DKK1, KLF6, LRIG1, JAG1, CXCL10,
VCAN, KLF2, MLF2, KRT18, MEIS2, TPM1, GDF15, TGFBI, NRP1, ADM, GPRC5A, CNTN1, IER3, SERPINE2, COL1A1, CCL2, IGFBP5, PHLDA1, DDIT4, RUNX1, ID1, ID2, KLF5, CDKN1A, FOXC1,
DSP, TGFBR3, NFIA, CDH2, CXCL12, FOSL2, GATD3, BMP4, VCAM1, TXNIP, GJA1, PTP4A3, CD44, CAV1, GADD45B, RND3, SLIT2, VEGFA, JUNB, ACTA2, SERPINB8, COL5A1, PLPP3, SGK1, MEIS1,
DDR2, ZFP36L1, FST, ATP1B1, SEMA3C, DAB2, OSER1, LOX, CITED2, ANKRD1, PTGS2, MECOM, DUSP5, ETS1, ANXA3, IL6, LOXL2, KRT8, SNAI2, CCND2, PRDM1, SMIM29, DHRS3, NR4A2, PITX2,
CADM1, PCDHB16, FGFR1, PLK2, CLU, COL3A1, ID3, ERRFI1, FOXQ1, IRS2, DUSP4, ENC1, HHAT, EGFR, SOX4, WNT5A, SMAD7, EPHA4, THBD, RGS2, FGFR2, INHBA, CPA4, RHOB, SFRP1,
KRT19, CEBPD, VSIG2, CXXC1, AHNAK, SOX17, FBN1, AKAP12, SMAD6, AHR, SOCS3, PCDH7, NEDD9, NDRG1, PMAIP1, TAGLN, VIM, EPHA2, ZFP36, BAMBI, LTBP1, PLXNA2, CAMK2N1, ALDH1A3, KRT7,
EFNA1, TFPI, ANXA1, SULF2, TNS1, MAFB, IRS1, FOXA1, MYL9, NUAK1, IGF2, NT5E, AMOTL2, POSTN, FOSB, GAS6, FLRT3, GHR, TNC, GADD45A, GATA2, CCDC80, TNFAIP3, TENT5A, CEBPB,
MMP2, HMOX1, PRNP, HMGA2, PKP2, PXMP2, PTX3, STC2, MEF2C, HAS2, LUM, NID1, IGFBP4, LGALS3, MN1, EMP1, LIF, COL5A2, SDC4, CDKN2B, SLIT1, GPX3, C3, HEG1, CRIM1,
CPE, PLAT, SLCO2A1, PLAU, ANGPTL4, CELSR1, SPRY2, VEGFC, MAFF, CDH11, SPARC, PHLDB2, IRF1, ID4, FZD7, GADD45G, HBEGF, TGFBR2, ICAM1, FOSL1, PLPPR3, PRSS23, NRG1, SMAD3, SULF1,
AMIGO2, RORA, ETS2, PMEPA1, COL12A1, SPRY1, TNFRSF12A, LONP1, NPRL3, THBS2, FOXA2, PDPK1, GRB10, NFIL3, COL1A2, NIBAN1, GFPT2, CLDN1, LIMCH1, KITLG, BDNF, MGP, MME, SERPINH1, EFNA5,
SLC2A3, SLC40A1, IGFBP7, NNMT, DCN, TFAP2A, DPP4, LEF1, MICAL2, AXL, TWIST1, MSX2, PDGFC, ARID5B, NR4A1, LPAR1, ACKR3, ZEB2, ZFHX3, SELENOP, SOCS2, VLDLR, FOXO1, HSPB8
